Organism: Homo sapiens
Source: Harmonizome dataset PFOCR Pathway Figure Associations 2024
Set type: pathway
Association: protein-pathway associations extracted from figures in published literature
Measurement: association by literature curation

Genes (7):
JUN KRAS MTOR OTUB2 RALA RALB TBP

Gene list: PMC10929194__F1
Canonical pathways downstream of KRAS mutations (Pathway Figure Optical Character Recognition, )
Study: PMC10929194
Link: https://pfocr.wikipathways.org/figures/PMC10929194__F1.html
